Disease: autosomal recessive spinocerebellar ataxia 2
Species: Xenopus laevis
Database: Alliance of Genome Resources disease annotations
Description: An autosomal recessive cerebellar ataxia that is characterized by juvenile onset of progressive cerebellar ataxia, axonal sensorimotor peripheral neuropathy, and increased serum alpha-fetoprotein, and has material basis in homozygous or compound heterozygous mutation in the senataxin gene on chromosome 9q34.
Identifier: DOID:0080061
Synonyms: Cerebellar Hypoplasia, Nonprogressive Norman Type; Cerebelloparenchymal Disorder III; congenital cerebellar granular cell hypoplasia and mental retardation; CPD3; CPD III; PMPCA-RELATED CONDITION
Parent terms: is a autosomal recessive cerebellar ataxia; is a primary cerebellar degeneration
Evidence codes: IEA electronic annotation

Associated genes (2):
- pmpca.L (peptidase (mitochondrial processing) alpha L homeolog): implicated via orthology, IEA based on PMPCA (Hsa)
- pmpca.S (peptidase (mitochondrial processing) alpha S homeolog): implicated via orthology, IEA based on PMPCA (Hsa)
